mesodermal cell fate determination
Mus musculus, Gene Ontology annotations

The cell fate determination process in which a cell becomes capable of differentiating autonomously into a mesoderm cell regardless of its environment; upon determination, the cell fate cannot be reversed.

Identifier: GO:0007500
Synonyms: mesoderm cell fate determination
Parent terms: is a cell fate determination; part of mesodermal cell fate commitment
Aspect: biological process
Evidence codes: IMP mutant phenotype

Genes annotated directly (1):
- Bmp4 (bone morphogenetic protein 4): acts upstream of or within, IMP PMID:7657163
